Organism: Homo sapiens
Source: Harmonizome dataset HuBMAP ASCT+B Augmented with RNA-seq Coexpression
Set type: cell type
Association: gene-cell type associations from curated genetic association studies
Measurement: association by various assays and literature curation

Genes (15):
- CD19 (CD19 molecule)
- CD27 (CD27 molecule)
- CD48 (CD48 molecule)
- CD79A (CD79a molecule)
- CD79B (CD79b molecule)
- IGHD (immunoglobulin heavy constant delta)
- IGHM (immunoglobulin heavy constant mu)
- IL2RG (interleukin 2 receptor subunit gamma)
- IRF4 (interferon regulatory factor 4)
- MAP4K1 (mitogen-activated protein kinase kinase kinase kinase 1)
- MS4A1 (membrane spanning 4-domains A1)
- P2RY10 (P2Y receptor family member 10)
- SASH3 (SAM and SH3 domain containing 3)
- SIT1 (signaling threshold regulating transmembrane adaptor 1)
- SLAMF1 (signaling lymphocytic activation molecule family member 1)

Gene list: Thoracic thymus_CT1_plasmablast
